# endoplasmic reticulum tubular network

Organism: Homo sapiens
Source: Gene Ontology annotations
Aspect: cellular component
Evidence codes: IBA biological aspect of ancestor; IDA direct assay; IEA electronic annotation; IMP mutant phenotype; ISS sequence or structural similarity

A subcompartment of the endoplasmic reticulum consisting of tubules having membranes with high curvature in cross-section.

Genes annotated directly (15):
- REEP1 (receptor accessory protein 1): is active in, IBA | located in, ISS
- SPAST (spastin): located in, IDA PMID:23969831
- ATL1 (atlastin GTPase 1): located in, ISS; IEA
- KPNB1 (karyopherin subunit beta 1): located in, IDA PMID:22701565
- ARL6IP1 (ARL6 interacting reticulophagy regulator 1): is active in, IDA PMID:35346366; IBA
- REEP5 (receptor accessory protein 5): located in, IDA PMID:23969831
- RAB3GAP1 (RAB3 GTPase activating protein catalytic subunit 1): located in, IDA PMID:24891604
- RNF41 (ring finger protein 41): is active in, IBA | located in, IDA PMID:27353365
- RAB18 (RAB18, member RAS oncogene family): located in, IDA PMID:24891604
- PARP16 (poly(ADP-ribose) polymerase family member 16): is active in, IBA | located in, IMP PMID:22701565
- RETREG3 (reticulophagy regulator family member 3): located in, IDA PMID:33826365
- RAB10 (RAB10, member RAS oncogene family): located in, IDA PMID:23263280
- ATL3 (atlastin GTPase 3): located in, IDA PMID:23969831
- ZFYVE27 (zinc finger FYVE-type containing 27): is active in, IBA | located in, IDA PMID:24668814 | part of, IDA PMID:23969831
- RTN4 (reticulon 4): located in, IDA PMID:27353365

Genes annotated directly: is active in, IBA (6):
LNPK PARP6 PARP8 REEP2 REEP3 REEP4

Further genes annotated to more specific terms (8):
- ASPH (aspartate beta-hydroxylase)
- ATL2 (atlastin GTPase 2)
- C2CD2L (C2CD2 like)
- EMD (emerin)
- OSBPL8 (oxysterol binding protein like 8)
- STIM1 (stromal interaction molecule 1)
- STIMATE (STIM activating enhancer)
- TMEM201 (transmembrane protein 201)

Identifier: GO:0071782
Synonyms: ER tubular network
Parent terms: is a endoplasmic reticulum subcompartment
Child terms with annotated genes: cortical endoplasmic reticulum (7); endoplasmic reticulum tubular network membrane (5)
